Disease: autosomal recessive nonsyndromic deafness 124
Species: Rattus norvegicus
Database: Alliance of Genome Resources disease annotations
Description: An autosomal recessive nonsyndromic deafness characterized by congenital progressive sensorineural hearing loss that has material basis in homozygous or compound heterozygous mutation in the PKHD1L1 gene on chromosome 8q23.
Identifier: DOID:0070676
Synonyms: autosomal recessive deafness 124; AUTOSOMAL RECESSIVE NONSYNDROMIC HEARING LOSS 124; DFNB124; PKHD1L1-RELATED DISORDER
Parent terms: is a autosomal recessive nonsyndromic deafness
Evidence codes: IEA electronic annotation

Associated genes (1):
- Pkhd1l1 (PKHD1 like 1): implicated via orthology, IEA based on PKHD1L1 (Hsa)
